# (N-acetylneuraminyl)-galactosylglucosylceramide N-acetylgalactosaminyltransferase activity

Organism: Canis lupus familiaris
Source: Gene Ontology annotations
Aspect: molecular function
Evidence codes: IEA electronic annotation

Catalysis of the reaction: UDP-N-acetyl-D-galactosamine + (N-acetylneuraminyl)-D-galactosyl-D-glucosylceramide = UDP + N-acetyl-D-galactosaminyl-(N-acetylneuraminyl)-D-galactosyl-D-glucosylceramide.

Genes annotated directly (1):
- B4GALNT1 (beta-1,4-N-acetyl-galactosaminyltransferase 1): enables, IEA

Identifier: GO:0003947
Parent terms: is a acetylgalactosaminyltransferase activity
